Checkpoint clamp complex (CCC-911)
Drosophila melanogaster, FlyBase gene groups

Identifier: FBgg0002116

Members (3):
- Rad1 (Radiation insensitive 1)
- Rad9 (Rad9)
- Hus1-like (Hus1-like)
